transgene expression variant WBPhenotype:0000306
Caenorhabditis elegans, WormEnrichr library RNAi Phenotypes WormBase 2018

Set type: genes associated with a phenotype

Genes (189):
ints-6, daf-16, mdt-15, vps-11, egl-45, rbm-39, rps-3, vha-9, cyc-2.1, rps-11, ncbp-1, ced-1, pri-2, Y19D2B.1, orc-2, erm-1, elt-6, pigb-1, asg-1, wrm-1, tsn-1, sap-49, spd-1, npp-10, npp-7,
pst-2, nhr-17, bli-5, sdhb-1, prp-38, spg-7, rpl-27, madf-3, let-70, rotr-1, ubc-13, nobh-1, vps-45, vps-18, eif-3.F, cox-7C, rab-7, sft-4, dpy-21, ham-3, mec-7, somi-1, gei-4, mbk-2, rbm-7,
mec-12, efl-1, vps-39, tba-4, tbb-1, pas-3, F14B6.4, vig-1, arf-1, lin-28, bar-1, mrpl-2, sop-2, spn-4, pop-1, C15C6.1, swsn-9, ifg-1, Y51H7C.9, B0511.6, ndab-2, inf-1, rbm-26, rbm-25, atp-3,
T25B9.9, B0207.6, eat-6, ndub-8, rpl-31, nstp-3, tbx-9, vps-41, sbp-1, hmg-4, rpl-32, eif-3.B, rbm-22, xpo-1, rps-8, rars-1, ndub-10, elt-1, daf-2, vha-6, cyc-1, bli-1, ZK355.2, F57B9.3, elo-3,
atg-18, mtrr-1, par-2, dnc-1, nsun-1, ZK1127.5, F56B3.4, gsk-3, cct-4, bec-1, prp-4, atg-7, rab-5, unc-59, dcr-1, vps-16, copg-1, arf-5, car-1, ddx-23, use-1, tba-2, xpd-1, orc-4, htz-1,
dre-1, alg-2, lin-42, atp-2, Y87G2A.1, mmad-1, W03C9.5, skr-18, mom-2, csp-2, T08B1.1, rabx-5, lgg-1, tbb-2, skr-2, hda-4, F19B6.1, ndub-2, lin-41, vha-16, F53F4.11, alg-1, let-526, inpp-1, eif-1,
elt-2, elt-3, nhr-25, sor-1, epc-1, nuo-1, tbx-8, atg-3, vps-34, ints-2, nekl-2, bcl-11, pold-1, lin-14, Y53G8AR.9, cct-6, egl-18, nhr-23, hbl-1, end-1, Y37D8A.19, rme-6, orc-1, atp-1, npp-8,
ceh-18, prp-18, end-3, tba-1, tin-44, cogc-4, nduf-7, phkg-1, pas-6, ceh-16, kin-19, dyci-1, dph-2, nhr-74
